Disease: FASTKD2-related infantile mitochondrial encephalomyopathy
Species: Homo sapiens
Database: GenCC gene-disease validity submissions
Identifier: MONDO:0015632

Genes (1):
- FASTKD2 (FASTK mitochondrial RNA regulator 2): supportive (autosomal recessive, Orphanet) PMID:18771761; strong (autosomal recessive, PanelApp Australia) PMID:18771761 PMID:28499982
